Transcription factor: PLSCR1 (phospholipid scramblase 1)
Species: Homo sapiens
Database: ChEA3 tissue library, cervix
Content: genes co-expressed with the factor in samples of this tissue

Co-expressed genes (300):
BIRC3, DAPP1, CLDND1, IFNGR1, ARSK, PDCL3, DYNLT1, IL7R, VPS29, COXFA4L3, CAPZA2, SERPINA1, NIPSNAP3A, TRAF1, PSMA6, NMI, DDX60L, LAMTOR3, PLAUR, POMP, GPR132, CD58, THEMIS2, CSTA, CD86,
NPC2, SAMSN1, ARHGAP25, MS4A6A, CD53, LMBRD1, TPMT, SERPINB9, PSME2, B2M, ELF1, ABRACL, G0S2, OSTF1, MAP3K7CL, CYTIP, RPL3P4, C4orf33, ARHGDIB, EREG, UBE2W, LILRB2, SDHD, CTSS, LIMS1,
NCF2, CARD16, HLA-DRA, LYZ, FBXO6, SNRPB2, NEDD4L, MPHOSPH6, SELENOK, EVI2A, APOBEC3A, RNF13, MYL12A, CLEC4E, FRMD4B, ATP6V1G1, TYROBP, COMMD6, SEC62, UBE2V2, GBP3, CNIH4, IRF2, CASP1, ATP5PF,
MRPL33, FCGR2B, CASP4, PIK3R5, FPR3, DNAJC15, RP2, SFT2D1, CSF1R, LITAF, SDS, NLRP3, RGS1, LILRA1, LCP1, PTPRC, LY86, GK, NAMPTP1, MS4A4A, ARPC3, SEC61G, GTF2H5, CMTM7, C9orf72,
STAT4, MS4A7, NRBF2, SLC31A2, RGS10, CD48, RBX1, KLHL28, PNPLA8, GPR183, NUMB, NPL, PKIB, MRPS33, ATG3, HLA-DMA, RP11-691N7.6, COX17, FCGR3A, RALYL, AIF1, COMMD10, RP11-231P20.2, PTGS2, SH3BGRL3,
MB21D2, STMP1, IL1RN, HLA-DMB, GPR84, PDCD10, LPXN, SEM1, RNASE6, TMEM35B, MILR1, CYRIA, CCNH, ATP5MG, HLA-DRB3, RGS2, C3AR1, CD300E, MMP12, GNG10, PIK3AP1, SDCBP, IL1B, ST8SIA4, SAP18,
CALCRL, DSE, SHOC2, SLC16A10, NR1I3, LY96, CD40, RGS18, RNF144B, CHURC1-FNTB, LPAR4, TREM1, SNAP23, IGSF6, RPL36AL, BATF, BMPR1B, OLR1, MAP3K13, DHRS7, HLA-DPB1, FYB1, ZNF90, STK17B, EAPP,
CD1E, FGL2, CLEC4A, ARFGAP3, SRFBP1, CCL18, CTB-63M22.1, TNFSF10, RP11-864N7.2, CD69, SEC61B, TMEM71, HCK, HLA-DPA1, NFKB1, TNFAIP8, PILRA, GMFG, ALG5, RPL24, PPIL4, LGALS2, HAVCR2, AQP9, CLEC4D,
CPVL, TLR2, RAMAC, GTF2B, TAX1BP1, FBXO36, SRGN, SCAPER, FERMT3, NEUROD2, SINHCAFP3, FPR1, MEFV, TRIP4, SUMO1, TLE4, STX12, AK6, BCL2A1, FCAR, CD274, PSTPIP2, ITGAX, CKLF-CMTM1, PTPRE,
KCNJ2, KMO, CDC26, EVI2B, LILRA3, WASHC3, TLR1, RPL34P26, CKLF, KCNJ15, CLEC7A, GLRX, TNFSF13B, LYN, SLA, C1orf162, CLEC12A, IRAK4, AOAH, EIF1B, UPP1, Z97634.3, EAF2, IFI30, ADAM28,
RPS18P13, MTHFS, WBP4, BCAS2, TNFRSF1B, RPL3P12, RPL34, CHMP5, ATAD3C, DHRS3, ANKRD12, IL10, PLEK, PSMA2, HCST, FCN1, ALOX5AP, HCLS1, TMBIM4, COQ10B, GTF2F2, CXCL14, CD28, ASAH1, SDCCAG8,
CCRL2, FCER1G, AC090498.1, BIN2, ZCCHC10, SS18L2, C14orf119, TBXAS1, SF3B6, JAML, CLEC5A, CLEC2B, RBIS, CABP7, RNF181, IQGAP2, APOBEC3D, MAEA, RPL10P5, AC017079.4, DAD1, ANKRD22, ZPR1, NDUFA12, PLGRKT
